folic acid receptor activity (GO:0061714)
Homo sapiens, miEAA, GO Annotations indirect mature

microRNAs (71):
hsa-miR-1-3p, hsa-miR-1207-5p, hsa-miR-1231, hsa-miR-1273h-5p, hsa-miR-134-3p, hsa-miR-147b-3p, hsa-miR-185-3p, hsa-miR-26b-5p, hsa-miR-299-5p, hsa-miR-29b-1-5p, hsa-miR-30b-3p, hsa-miR-30c-1-3p, hsa-miR-30c-2-3p, hsa-miR-3151-5p, hsa-miR-3167, hsa-miR-3180-5p, hsa-miR-335-5p, hsa-miR-3689a-3p, hsa-miR-3689b-3p, hsa-miR-3689c, hsa-miR-375-3p, hsa-miR-3914, hsa-miR-3973, hsa-miR-4257, hsa-miR-4259,
hsa-miR-4272, hsa-miR-4283, hsa-miR-4300, hsa-miR-4425, hsa-miR-4436b-3p, hsa-miR-4447, hsa-miR-4472, hsa-miR-4489, hsa-miR-4632-5p, hsa-miR-4643, hsa-miR-4656, hsa-miR-4687-3p, hsa-miR-4715-5p, hsa-miR-4746-3p, hsa-miR-4747-3p, hsa-miR-4763-3p, hsa-miR-4796-3p, hsa-miR-491-5p, hsa-miR-5008-5p, hsa-miR-520g-3p, hsa-miR-520h, hsa-miR-5591-5p, hsa-miR-591, hsa-miR-6081, hsa-miR-6090,
hsa-miR-6165, hsa-miR-642a-3p, hsa-miR-642b-3p, hsa-miR-6721-5p, hsa-miR-6726-5p, hsa-miR-6735-5p, hsa-miR-6742-5p, hsa-miR-6779-5p, hsa-miR-6780a-5p, hsa-miR-6788-5p, hsa-miR-6796-5p, hsa-miR-6827-5p, hsa-miR-6847-5p, hsa-miR-6879-5p, hsa-miR-7153-3p, hsa-miR-7843-5p, hsa-miR-7974, hsa-miR-873-5p, hsa-miR-876-5p, hsa-miR-887-5p, hsa-miR-920
